Organism: Homo sapiens
Source: Harmonizome dataset HuGE Navigator Gene-Phenotype Associations
Set type: phenotype
Association: gene-phenotype associations by automated GWAS curation
Measurement: genetic association by text-mining

Genes (15):
- ABCG2 (ATP binding cassette subfamily G member 2 (JR blood group))
- CBS (cystathionine beta-synthase)
- CFC1 (cryptic, EGF-CFC family member 1)
- CRELD1 (CRELD disulfide isomerase 1)
- FOXP1 (forkhead box P1)
- GATA4 (GATA binding protein 4)
- HAND1 (heart and neural crest derivatives expressed 1)
- MTHFR (methylenetetrahydrofolate reductase)
- MTR (5-methyltetrahydrofolate-homocysteine methyltransferase)
- MTRR (5-methyltetrahydrofolate-homocysteine methyltransferase reductase)
- NKX2-5 (NK2 homeobox 5)
- ROCK2 (Rho associated coiled-coil containing protein kinase 2)
- SLC19A1 (solute carrier family 19 member 1)
- TYMS (thymidylate synthetase)
- VEGFA (vascular endothelial growth factor A)

Gene list: Heart Septal Defects
